Organism: Homo sapiens
Source: miEAA, miRWalk Organs mature

microRNAs (1):
- hsa-miR-7-5p

microRNA set: Nerve Fibers
